Organism: Danio rerio
Source: ZFIN single-gene phenotypes, by affected structure or process
Aspect: zebrafish anatomy

Genes whose perturbation gives this phenotype (2):
- gdf5 (growth differentiation factor 5): (structurally discontinuous) gdf5<uu3703/uu3703> (AB) ZDB-PUB-210710-11; (truncated) gdf5<uu3703/uu3703> (AB) ZDB-PUB-210710-11; (deformed) gdf5<uu3703/uu3703> (AB) ZDB-PUB-210710-11
- mafbb (v-maf avian musculoaponeurotic fibrosarcoma oncogene homolog Bb): (morphology) mafbb<zf3556/zf3556> (AB) ZDB-PUB-210407-42

Phenotype: hypural 1
Ventral most hypural of the caudal fin. Supports the lower lobe of the caudal fin.
Identifier: ZFA:0001560
Parent terms: is a hypural
